Organism: Homo sapiens
Source: KEA3, mentha library
Content: binding partners from mentha

Interacting proteins (7):
HSP90AA1, HSP90AB1, NEDD4, NEDD4L, PRKAR1A, PRKAR2B, XPO1

Kinase: PRKX (protein kinase cAMP-dependent X-linked catalytic subunit)
